Organism: Mus musculus
Source: miEAA, GO Annotations indirect mature

microRNAs (97):
- mmu-miR-105
- mmu-miR-10a-5p
- mmu-miR-10b-5p
- mmu-miR-1192
- mmu-miR-1195
- mmu-miR-1197-3p
- mmu-miR-1199-5p
- mmu-miR-124-3p
- mmu-miR-129-1-3p
- mmu-miR-129-2-3p
- mmu-miR-129-5p
- mmu-miR-134-5p
- mmu-miR-139-5p
- mmu-miR-142a-3p
- mmu-miR-142a-5p
- mmu-miR-149-5p
- mmu-miR-155-5p
- mmu-miR-188-3p
- mmu-miR-1896
- mmu-miR-191-5p
- mmu-miR-1929-5p
- mmu-miR-1936
- mmu-miR-1964-5p
- mmu-miR-212-3p
- mmu-miR-216a-5p
- mmu-miR-216b-5p
- mmu-miR-223-3p
- mmu-miR-24-3p
- mmu-miR-290a-5p
- mmu-miR-291a-3p
- mmu-miR-292a-5p
- mmu-miR-294-3p
- mmu-miR-295-3p
- mmu-miR-297a-5p
- mmu-miR-298-5p
- mmu-miR-302a-3p
- mmu-miR-302b-3p
- mmu-miR-302d-3p
- mmu-miR-3057-3p
- mmu-miR-3064-5p
- mmu-miR-3074-2-3p
- mmu-miR-3075-5p
- mmu-miR-3079-5p
- mmu-miR-3082-5p
- mmu-miR-3085-3p
- mmu-miR-3087-3p
- mmu-miR-3089-5p
- mmu-miR-30e-5p
- mmu-miR-324-3p
- mmu-miR-335-3p
- mmu-miR-338-5p
- mmu-miR-339-5p
- mmu-miR-340-5p
- mmu-miR-342-3p
- mmu-miR-344-3p
- mmu-miR-344c-3p
- mmu-miR-346-5p
- mmu-miR-3470b
- mmu-miR-3971
- mmu-miR-433-3p
- mmu-miR-465a-5p
- mmu-miR-465b-5p
- mmu-miR-465c-5p
- mmu-miR-466b-3p
- mmu-miR-466c-3p
- mmu-miR-466d-5p
- mmu-miR-466f-3p
- mmu-miR-466h-3p
- mmu-miR-466h-5p
- mmu-miR-466i-5p
- mmu-miR-466j
- mmu-miR-466k
- mmu-miR-466l-3p
- mmu-miR-466l-5p
- mmu-miR-466m-5p
- mmu-miR-466n-5p
- mmu-miR-466p-3p
- mmu-miR-467f
- mmu-miR-495-3p
- mmu-miR-5046
- mmu-miR-5098
- mmu-miR-5113
- mmu-miR-5135
- mmu-miR-540-3p
- mmu-miR-582-5p
- mmu-miR-665-3p
- mmu-miR-669m-5p
- mmu-miR-677-5p
- mmu-miR-693-3p
- mmu-miR-694
- mmu-miR-706
- mmu-miR-709
- mmu-miR-760-5p
- mmu-miR-804
- mmu-miR-871-5p
- mmu-miR-876-5p
- mmu-miR-877-5p

microRNA set: positive regulation of innate immune response (GO:0045089)
